# nephroblastoma

Organism: Homo sapiens
Source: Rat Genome Database disease ontology annotations
Evidence codes: EXP inferred from experiment; IAGP association of genotype and phenotype; IDA direct assay; IEA electronic annotation; IEP expression pattern; IMP mutant phenotype; ISO sequence orthology; ISS sequence or structural similarity

A kidney cancer that affects the kidneys and typically occuring in children.

Genes annotated directly (77):
- CDK4 (cyclin dependent kinase 4): disease progression, IEP PMID:15797629
- KIT (KIT proto-oncogene, receptor tyrosine kinase): disease progression, IEP PMID:19010635
- SMAD4 (SMAD family member 4): IAGP from ClinVar PMID:25741868
- VEGFC (vascular endothelial growth factor C): disease progression, IEP PMID:17257131
- TIMP4 (TIMP metallopeptidase inhibitor 4): IMP PMID:11466614
- STAT1 (signal transducer and activator of transcription 1): IEP PMID:16799645
- COL7A1 (collagen type VII alpha 1 chain): IAGP from ClinVar PMID:10504458; IAGP from ClinVar PMID:11710955
- CCND2 (cyclin D2): IEP PMID:15797629
- BMP4 (bone morphogenetic protein 4): IAGP from ClinVar PMID:19249007
- MYC (MYC proto-oncogene, bHLH transcription factor): ISO PMID:21983638 | severity, IEP PMID:18260125
- SIX1 (SIX homeobox 1): EXP from CTD PMID:28825729 | severity, IAGP PMID:25670083; IEP PMID:22180226
- XPO5 (exportin 5): EXP from CTD PMID:28825729
- CDKN1B (cyclin dependent kinase inhibitor 1B): disease progression, IEP PMID:14760081
- CD44 (CD44 molecule (IN blood group)): IEP PMID:12131349
- LOC107982234: IAGP from ClinVar; IAGP from ClinVar PMID:25741868
- DROSHA (drosha ribonuclease III): EXP from CTD PMID:28825729
- GLIPR1 (GLI pathogenesis related 1): EXP from CTD PMID:18030365
- LIN28A (lin-28 RNA binding posttranscriptional regulator A): ISS from MouseDO
- BCOR (BCL6 corepressor): EXP from CTD PMID:28825729
- ABCB1 (ATP binding cassette subfamily B member 1): disease progression, IEP PMID:11888090
- MTHFR (methylenetetrahydrofolate reductase): susceptibility, IAGP PMID:19346876
- PAX2 (paired box 2): IEP PMID:12057921; ISO PMID:7937920
- PTGS2 (prostaglandin-endoperoxide synthase 2): IEP PMID:16945639
- BRCA2 (BRCA2 DNA repair associated): EXP from CTD; IAGP from OMIM; IAGP from ClinVar PMID:1044354; 31 more | susceptibility, IAGP PMID:15689453
- IGF2 (insulin like growth factor 2): EXP from CTD PMID:8252039
- DIS3L2 (DIS3 like 3'-5' exoribonuclease 2): IAGP PMID:22306653
- MYCN (MYCN proto-oncogene, bHLH transcription factor): EXP from CTD PMID:28825729
- CTNNB1 (catenin beta 1): EXP from CTD PMID:21237236; IAGP from ClinVar; IAGP from ClinVar PMID:10597266; 4 more
- JUP (junction plakoglobin): disease progression, IEP PMID:17633921
- BCL2L1 (BCL2 like 1): disease progression, IEP PMID:15717629
- SIX2 (SIX homeobox 2): EXP from CTD PMID:28825729
- ERBB2 (erb-b2 receptor tyrosine kinase 2): IEP PMID:16932912
- WT1 (WT1 transcription factor): EXP from CTD PMID:15591903; IAGP from ClinVar; IAGP from OMIM; 21 more
- COL6A3 (collagen type VI alpha 3 chain): EXP from CTD PMID:28825729
- CHEK2 (checkpoint kinase 2): IAGP from ClinVar PMID:10617473
- APOC3 (apolipoprotein C3): IEP PMID:22160518
- FLT1 (fms related receptor tyrosine kinase 1): severity, IEP PMID:12560388
- NYNRIN (NYN domain and retroviral integrase containing): IAGP from ClinVar; IAGP from ClinVar PMID:28492532
- PAK1 (p21 (RAC1) activated kinase 1): IEP PMID:12165855
- H19 (H19 imprinted maternally expressed transcript): EXP from CTD | susceptibility, IDA PMID:11436121
- TERT (telomerase reverse transcriptase): disease progression, IEP PMID:16172460
- CDKN2A (cyclin dependent kinase inhibitor 2A): IEP PMID:17369505
- FZD7 (frizzled class receptor 7): IEP PMID:12057921
- MED12 (mediator complex subunit 12): IAGP from ClinVar PMID:25741868
- TERC (telomerase RNA component): disease progression, IEP PMID:16172460
- IGF2R (insulin like growth factor 2 receptor): IAGP PMID:9070652
- SLC2A1 (solute carrier family 2 member 1): severity, IEP PMID:22483234
- TOP2A (DNA topoisomerase II alpha): IEP PMID:12438255; IEP PMID:16556665
- CXCR2 (C-X-C motif chemokine receptor 2): IEP PMID:17634442
- GPC4 (glypican 4): EXP from CTD; IAGP from ClinVar PMID:25741868
- BMP7 (bone morphogenetic protein 7): ISO PMID:9808158
- TP73 (tumor protein p73): IAGP PMID:10760569
- WIF1 (Wnt inhibitory factor 1): IEP PMID:16575872
- MLLT1 (MLLT1 super elongation complex subunit): EXP from CTD PMID:28825729
- FANCM (FA complementation group M): IAGP from ClinVar PMID:17289582
- ASXL1 (ASXL transcriptional regulator 1): EXP from CTD PMID:28825729
- IGF1R (insulin like growth factor 1 receptor): IEP PMID:8390684; IMP PMID:22529373 | treatment, IMP PMID:8390684
- REST (RE1 silencing transcription factor): EXP from CTD PMID:26551668
- AMER1 (APC membrane recruitment protein 1): EXP from CTD PMID:28825729; IAGP from ClinVar PMID:19079258
- NONO (non-POU domain containing octamer binding): EXP from CTD PMID:28825729
- TRIM28 (tripartite motif containing 28): IAGP from ClinVar; IAGP from ClinVar PMID:25741868; IAGP from ClinVar PMID:28492532
- DGCR8 (DGCR8 microprocessor complex subunit): EXP from CTD PMID:28825729
- STAT3 (signal transducer and activator of transcription 3): disease progression, IEP PMID:17937859
- KDM4D (lysine demethylase 4D): IEP PMID:24219278
- MAP3K4 (mitogen-activated protein kinase kinase kinase 4): EXP from CTD PMID:28825729
- DICER1 (dicer 1, ribonuclease III): EXP from CTD PMID:28825729
- VHL (von Hippel-Lindau tumor suppressor): EXP from CTD PMID:11880179; IAGP from ClinVar PMID:18551016; ISO PMID:11880179
- FZD6 (frizzled class receptor 6): IAGP from ClinVar
- HIF1A (hypoxia inducible factor 1 subunit alpha): severity, IEP PMID:17937859
- TRIP13 (thyroid hormone receptor interactor 13): EXP from CTD PMID:28553959
- ARID1A (AT-rich interaction domain 1A): EXP from CTD PMID:28825729
- TP53 (tumor protein p53): EXP from CTD PMID:28825729
- MAX (MYC associated transcriptional regulator X): EXP from CTD PMID:28825729
- BCORL1 (BCL6 corepressor like 1): EXP from CTD PMID:28825729
- SERPINF1 (serpin family F member 1): IEP PMID:16863836
- GPC3 (glypican 3): EXP from CTD; IAGP from ClinVar; IAGP from OMIM; 10 more
- PCNA (proliferating cell nuclear antigen): disease progression, IEP PMID:11869017

Further genes annotated to more specific terms (12):
AR, BMI1, CTR9, DIS3, ELP4, EZH2, PAX6, POU6F2, SALL1, SUZ12, TEK, VEGFA

Identifier: DOID:2154
Synonyms: bilateral Wilms tumor; childhood renal Wilms' cancer; nephroblastomas; renal Wilms tumor; Wilm's tumor; Wilms tumor
Parent terms: is a kidney cancer; is a Complex and Mixed Neoplasms; is a Hereditary Neoplastic Syndromes
Child terms with annotated genes: Perlman syndrome (5); WAGR syndrome (3); Denys-Drash syndrome (2); renal Wilms' tumor (11); hereditary Wilms' tumor (5); Global Developmental Delay, Lung Cysts, Overgrowth, and Wilms Tumor (1)
